Organism: Homo sapiens
Source: DSigDB
Evidence: kinase inhibitor profiling, Roche panel

Targets (1):
- CLK4 (CDC like kinase 4): Ki 6.30957 nM

Compound: Kinome_2522
